# dihydrolipoyllysine-residue acetyltransferase activity

Organism: Mus musculus
Source: Gene Ontology annotations
Aspect: molecular function
Evidence codes: IBA biological aspect of ancestor; IEA electronic annotation; IMP mutant phenotype; ISO sequence orthology; ISS sequence or structural similarity; TAS traceable author statement

Catalysis of the reaction: N(6)-[(R)-dihydrolipoyl]-L-lysyl-[protein] + acetyl-CoA = N(6)-[(R)-S(8)-acetyldihydrolipoyl]-L-lysyl-[protein] + CoA.

Genes annotated directly (2):
- Dlat (dihydrolipoamide S-acetyltransferase): enables, TAS PMID:12108679; IMP (part of pyruvate decarboxylation to acetyl-CoA) PMID:27621431; IEA; ISO; 2 more
- Pdhx (pyruvate dehydrogenase complex, component X): enables, IEA

Identifier: GO:0004742
Synonyms: dihydrolipoamide S-acetyltransferase activity
Parent terms: is a S-acetyltransferase activity; is a catalytic activity, acting on a protein
